GOBP_SINGLE_FERTILIZATION
Mus musculus, MSigDB 2026.2.Mm, GO biological process

single fertilization

Exact source: GO:0007338

Members (210):
Ccdc87, Hyal5, Kctd19, Gm773, Garin4, Slx, Astl, Cct5, Hexb, Cfap206, Col6a1, Dcst1, Pithd1, Frey1, Syt8, Zp3, Adcy3, Stxbp1, Gnpda1, Clpsl2, Pcsk4, Rabl2, Leat1, CK137956, Cast,
Cacna1h, Abhd2, Nlrp5, Prss55, Axdnd1, Fam170b, Mfsd6l, Glrb, Bbof1, Spink1, Camk2b, Drc1, Umodl1, Stx2, Cylc2, Tpst2, Ubap2l, Spa17, Antxr2, Adam18, Ash1l, Cct8, Prss37, Garin5b, H1f6,
Hoxd10, Hvcn1, Hoxd9, Llcfc1, Unc13b, Ly6k, Cecr2, Poc1b, Fetub, Gmnc, Spaca4, Lypd4, Crkl, Zan, Myh9, Cep112, Eqtn, Hoxa10, Wbp2nl, Lyzl6, Hps1, Crisp4, Vdac2, Cep78, Syt6,
Wee2, Mcidas, Atp8b3, Spaca3, Clgn, Slc22a16, Ap3b1, Garin1b, Plat, Rims1, Adam2, Garin2, Trim36, Iftap, Wt1, Adam3, Izumo1r, Rab3a, Cfap57, Ccdc146, Cct4, Dcaf8, Smad4, Iqcf1, Spaca5,
Cfap52, Tex46, Adam32, Rnase10, Trpc3, Cct2, Fer1l5, Tmem95, Hoxa11, Lcn6, Smcp, Npm2, Zpbp2, Plcd4, C2cd6, Ccdc136, Trpc6, Sec23ip, Trpc7, Spaca7, Cfap119, Hoxd11, Aldoa, Fance, Hspa1l,
Dkkl1, Tcp1, Pmis2, Lyzl4, Ccdc159, Zp1, Pla2g10, Sppl2c, Hspa1b, 4930451I11Rik, Tmem81, Plcb1, Kdm5b, Plb1, Zp2, Spata46, Prnd, B4galt1, Pkdrej, Adam1b, Slxl1, Cylc1, Lrriq1, Cd9, Cep70,
Kmt2c, Garin5a, Trpc2, Slirp, Ccdc188, Iqch, Lrrc46, Wdr48, Zp3r, Spam1, Foxl2, Fam170a, Catsper1, Ccdc183, Cct6a, Ccdc28a, Cfap70, Dcst2, Gpx5, Hyal3, Cwf19l2, Cntln, Snu13, Ar, Spink13,
Izumo1, Glipr1l1, Ube3a, Adam1a, Cct7, Spesp1, Acr, Arsa, Tmprss12, Ovgp1, Garin3, Glra1, Adam5, Npr2, Plcz1, Zpbp, Odad3, Iqcn, Tex101, Cct3, Fsip1, Adam24, Tarbp2, Ppp3r2, Ccno,
Hoxa9, Wdr54, Itpr1, Fancl, Spaca6, Tnp2, Fbxo24, T, Pikfyve, Ppp3cc
